Disease: Diastolic Dysfunction
Species: Rattus norvegicus
Database: Rat Genome Database disease ontology annotations
Identifier: DOID:9003631
Parent terms: is a Ventricular Dysfunction
Evidence codes: IAGP association of genotype and phenotype; IEP expression pattern; ISO sequence orthology

Genes annotated directly (4):
- Acacb (acetyl-CoA carboxylase beta): ISO PMID:27693463
- Ryr2 (ryanodine receptor 2): ISO from ClinVar PMID:25741868
- Ndufb5 (NADH:ubiquinone oxidoreductase subunit B5): IEP PMID:26790384
- Lepr (leptin receptor): IAGP PMID:28746409; IAGP PMID:32710530 | treatment, IAGP PMID:33568522
